growth factor receptor binding (GO:0070851)
Caenorhabditis elegans, WormEnrichr library Coexpression Predicted GO Molecular Function 2018

Set type: genes predicted for the term from their co-expression with genes already linked to it

Genes (98):
- best-23 (Bestrophin homolog)
- sox-3 (Transcription factor sox-3)
- lin-1 (ETS domain-containing protein)
- pkc-1 (Protein kinase C;Protein kinase C-like 1B)
- lst-2 (Lateral signaling target protein 2)
- dbl-1 (Protein dbl-1)
- twk-13 (Potassium channel domain-containing protein)
- dlk-1 (Mitogen-activated protein kinase kinase kinase dlk-1)
- mtq-2 (Methyltransferase HEMK2)
- ceh-88 (Homeobox domain-containing protein)
- twk-24 (Potassium channel domain-containing protein)
- tpa-1 (Protein kinase C-like 1)
- tmc-1 (Transmembrane channel-like protein 1)
- unc-94 (Tropomodulin)
- nnt-1 (NAD(P) transhydrogenase, mitochondrial)
- Y65B4A.2 (Peptidase C1A papain C-terminal domain-containing protein)
- aakb-1 (5'-AMP-activated protein kinase subunit beta-1)
- avr-14 (Ig-like domain-containing protein;Neurotransmitter-gated ion-channel ligand-binding domain-containing protein)
- mec-2 (Band 7 domain-containing protein;Mechanosensory protein 2)
- lgg-2 (Protein lgg;Protein lgg-2)
- F21D12.3 (Amino acid transporter transmembrane domain-containing protein)
- unc-49 (Gamma-aminobutyric acid receptor subunit beta;Neur_chan_memb domain-containing protein;Neurotransmitter-gated ion-channel ligand-binding domain-containing protein;Neurotransmitter-gated ion-channel transmembrane domain-containing protein;uncharacterized protein)
- ptb-1 (RRM domain-containing protein)
- rgs-1 (RGS domain-containing protein;Regulator of G-protein signaling rgs-1)
- flp-21 (GLGPRPLRF-amide)
- pcdr-1 (Melatonin receptor pdcr-1)
- rnh-1.0 (Ribonuclease H1;ribonuclease H)
- str-86 (Serpentine receptor class r-10)
- C36E6.2 (Nbr1 FW domain-containing protein)
- cex-1 (Calexcitin-1)
- unc-36 (Voltage-dependent calcium channel unc-36)
- kin-36 (Protein kinase domain-containing protein)
- rtkn-1 (PH domain-containing protein)
- nape-1 (N-acyl-phosphatidylethanolamine-hydrolyzing phospholipase D 1)
- zfp-3 (C3H1-type domain-containing protein)
- tnt-4 (Troponin T, skeletal muscle)
- ptp-4A2 (TYR_PHOSPHATASE_2 domain-containing protein)
- Y42A5A.1 (Aminopeptidase)
- C18B12.4 (RING-type domain-containing protein)
- odr-3 (Guanine nucleotide-binding protein alpha-17 subunit)
- epg-9 (Autophagy-related protein 101)
- kin-29 (Serine/threonine-protein kinase kin-29)
- cdc-50.B (Cell cycle control protein 50A)
- C01C4.3 (Protein kinase domain-containing protein;Putative serine/threonine-protein kinase C01C4.3)
- rps-29 (Small ribosomal subunit protein uS14)
- unc-96 (CRE-UNC-96 protein)
- mef-2 (MEF2 transcription factor homolog)
- rei-2 (Guanine nucleotide exchange factor rei-2)
- gar-3 (Muscarinic acetylcholine receptor gar-3)
- nhx-5 (Sodium/hydrogen exchanger)
- rfip-1 (FIP-RBD domain-containing protein)
- cmd-1 (Calmodulin;EF-hand domain-containing protein)
- lgc-55 (Ligand-Gated ion Channel)
- nlp-12 (Neuropeptide-Like Protein)
- twk-43 (Potassium channel domain-containing protein)
- ipp-5 (inositol-polyphosphate 5-phosphatase;putative type I inositol 1,4,5-trisphosphate 5-phosphatase)
- pef-1 (Serine/threonine-protein phosphatase with EF-hands pef-1)
- aat-5 (Amino Acid Transporter)
- sup-12 (RRM domain-containing protein)
- his-71 (Histone H3.3 type 1)
- gpc-1 (Guanine nucleotide-binding protein subunit gamma)
- rcan-1 (Calcipressin-like protein)
- cdk-14 (Protein kinase domain-containing protein)
- cal-2 (EF-hand domain-containing protein)
- cal-1 (Calmodulin-like protein;EF-hand domain-containing protein)
- clip-1 (CAP-Gly domain-containing linker protein 1 homolog)
- tnc-2 (Troponin C)
- tppp-1 (Tubulin polymerization-promoting protein homolog)
- his-35 (Histone H2A)
- fos-1 (Transcription factor fos-1)
- twk-8 (Potassium channel domain-containing protein)
- inx-1 (Innexin)
- Y59C2A.1 (Peptidase M14 domain-containing protein)
- arrd-17 (Arrestin domain-containing protein 17)
- eat-16 (RGS domain-containing protein;Regulator of G-protein signaling 7)
- unc-43 (Calcium/calmodulin-dependent protein kinase II association-domain domain-containing protein;Calcium/calmodulin-dependent protein kinase type II)
- twk-18 (TWiK family of potassium channels protein 18)
- pbo-5 (Proton-gated ion channel subunit pbo-5)
- znf-593 (Zinc finger protein 593 homolog)
- dlc-2 (putative dynein light chain 2, cytoplasmic)
- F23C8.13 (PDZ domain-containing protein)
- sem-4 (Spalt-like protein sem-4)
- nac-3 (Sodium-dependent high-affinity dicarboxylate transporter 3)
- gid-2 (RING-Gid-type domain-containing protein)
- sqst-2 (ZZ-type domain-containing protein)
- glc-4 (Glutamate-gated ChLoride channel)
- C09D4.1 (putative MFS-type transporter C09D4.1)
- klu-2 (C2H2-type domain-containing protein)
- ccch-1 (C3H1-type domain-containing protein)
- plpp-1.1 (Phosphatidic acid phosphatase type 2/haloperoxidase domain-containing protein)
- inx-6 (Innexin-6)
- F40F9.10 (tRNA(Phe) (4-demethylwyosine(37)-C(7)) aminocarboxypropyltransferase)
- gstk-2 (Glutathione s-transferase kappa 2)
- slc-36.5 (Amino acid transporter transmembrane domain-containing protein)
- crh-1 (CREB homolog crh-1)
- snt-1 (C2 domain-containing protein;Synaptotagmin-1)
- C25G4.2 (Esterase C25G4.2)
- cnb-1 (EF-hand domain-containing protein;Protein phosphatase 2B regulatory subunit cnb-1)
